Organism: Homo sapiens
Source: Harmonizome dataset DepMap CRISPR Gene Dependency
Set type: cell line
Association: gene-cell line associations by sensitivity of cell line to gene knockdown
Measurement: relative cell proliferation

Genes (153):
DCAF5, OPA3, MET, SELENOI, ZBTB38, ZDHHC16, CEP250, ARMCX6, DENND2D, CLEC16A, GAB1, ATP8B2, VKORC1L1, PDCD10, ARRDC3, OMA1, SLC7A11, OSBPL9, JTB, KRTAP19-3, ZNF521, CTBP1, MTCH2, MTFR1, GTF3C6,
DNAJB13, MLN, GPR107, BGLAP, GTPBP10, OR10G3, NF1, UQCC1, ZIC2, TMEM170A, TRAF3, EOLA2, NQO1, MPV17L2, IREB2, SPG21, GDAP2, OXSM, SPG7, SLC16A1, HTRA2, MICOS13, BSG, TMEM11, TMEM234,
PPTC7, TTYH2, KIFC1, DNAJC19, MCRIP2, IL38, H2BW2, HAX1, DUSP1, DIAPH3, OR9A4, CST4, REXO2, SHISA4, CBX4, UGT2B11, TOMM70, MTG1, RHOXF2, CSRP1, PINX1, DSCC1, TMEM82, DNAJC22, GOSR1,
MRPL22, GDF1, PYGO2, RAB40A, MSANTD3, PHC3, MIEF1, KLRC2, TOMM6, MRPL2, WASHC2C, CCDC144A, TIMM17A, TACO1, MTFMT, ANKS6, C3orf38, EGLN1, RPL3L, GAMT, RLIM, C9orf152, OPRPN, COX14, TSPO,
PCYT2, ITGAX, PSG8, TIMM8A, TFB1M, DCAF17, OR51B4, COX15, FRAT1, ERI3, PRKAG1, EOLA1, RASA3, GTPBP8, ACSM2B, LCE3C, GSTM1, SIVA1, YME1L1, KAT2A, SLC31A1, TRUB2, TBC1D20, ACBD4, ARL1,
XCL1, CHRNA2, VWA3B, SSR2, UBALD1, DMAC1, PTDSS1, NAA35, PRAMEF20, HK2, NPAS4, FGD3, DARS2, KMT5B, DHX58, MRPS17, ARAP3, HNRNPA3, BMI1, GDPD2, HEATR3, ATP5PO, MTIF2, CMC1, DHH,
AASDHPPT, XPO4, MUL1

Set: CHLA06ATRT
Atypical Teratoid/Rhabdoid Tumor cell line (Cancer Dependency Map)
Link: https://depmap.org/portal/cell_line/ACH-001028
